DNA-templated transcription initiation
Danio rerio, Gene Ontology annotations

The initial step of transcription, consisting of the assembly of the RNA polymerase preinitiation complex (PIC) at a gene promoter, as well as the formation of the first few bonds of the RNA transcript. Transcription initiation includes abortive initiation events, which occur when the first few nucleotides are repeatedly synthesized and then released, and ends when promoter clearance takes place.

Identifier: GO:0006352
Synonyms: DNA-dependent RNA polymerase complex assembly at promoter; DNA-dependent transcription, initiation; DNA-templated transcription, initiation; initiation of DNA-dependent transcription; initiation of transcription, DNA-dependent
Parent terms: is a RNA biosynthetic process; part of DNA-templated transcription
Child terms with annotated genes: transcription initiation at RNA polymerase I promoter (5); transcription initiation at RNA polymerase II promoter (28); transcription initiation at RNA polymerase III promoter (8); transcription initiation at mitochondrial promoter (1); transcription preinitiation complex assembly (11)
Aspect: biological process
Evidence codes: IBA biological aspect of ancestor; IDA direct assay; IEA electronic annotation; ISS sequence or structural similarity

Genes annotated directly (3):
- tbp (TATA box binding protein): acts upstream of or within, ISS PMID:15062100 | involved in, IEA; IBA
- tbpl1 (TBP-like 1): involved in, IEA; IBA
- tbpl2 (TATA box binding protein like 2): acts upstream of or within, IDA PMID:15062100 | involved in, IEA; IBA

Genes annotated directly: involved in, IEA (11):
- polr2g (RNA polymerase II subunit G)
- taf4l (TATA-box binding protein associated factor 4 like)
- taf4b (TAF4B RNA polymerase II, TATA box binding protein (TBP)-associated factor)
- polr1f (RNA polymerase I subunit F)
- taf1 (TAF1 RNA polymerase II, TATA box binding protein (TBP)-associated factor)
- brf2 (BRF2 general transcription factor IIIB subunit)
- polr2d (RNA polymerase II subunit D)
- taf9 (TAF9 RNA polymerase II, TATA box binding protein (TBP)-associated factor)
- taf4 (TATA-box binding protein associated factor 4)
- crcp (CGRP receptor component)
- brf1b (BRF1 general transcription factor IIIB subunit b)

Further genes annotated to more specific terms (36):
rrn3, ints2, ints3, gtf2f1, ints11, ints7, taf8, gtf2h3, gtf3c5, taf6l, ints12, polr2i, ercc3, med8, gtf2e1, gtf2f2a, taf1c, gtf3c4, ints10, gtf2h5, bdp1, ubtf, polr2b, gtf3c3, tfb1m,
gtf3c1, ints4, ints15, apex1, cavin1a, taf1b, taf2, phf2, zgc:162472, ints6l, gtf3c2
